regulation of response to external stimulus
Homo sapiens, Harmonizome dataset GO Biological Process Annotations 2025

Any process that modulates the frequency, rate or extent of a response to an external stimulus. (Gene Ontology, GO_0032101)

Link: http://amigo.geneontology.org/amigo/term/GO:0032101
Set type: biological process
Association: gene-biological process associations from curated gene annotations
Measurement: association by literature curation

Genes (133):
ACE2, ADAMTS12, ADGRA2, AGER, AGTR1, AHSG, AKNA, ALOX15, ALOX5, ANXA1, APPL1, APPL2, AREL1, ARMH4, BCL6, BCL6B, BIRC2, BIRC3, BRD4, CAMKMT, CASP1, CASP4, CASP8, CAV1, CCR2,
CD300A, CD300C, CD300E, CD36, CD55, CELF1, CMA1, CX3CL1, CXCR4, CYLD, CYRIB, DAGLB, DHX58, EFNB2, ELMOD2, EPHB2, ERAP1, F2R, F2RL1, FBXL2, FCGR2B, FGR, FMNL1-AS1, FOXA2, FOXP1,
GATA6, GGT1, GNAT1, GP1BA, GRK1, GRK4, GRK7, GRN, GUCY2D, GUCY2F, HCK, HERC5, IFI16, IL1R1, IL20, IL36R, IL37, IRF1, JAK2, LACC1, LETMD1, LRP8, LRRC19, MGLL, MYD88,
N4BP1, NFE2L2, NLRP1, NLRP10, NLRP11, NLRP12, NLRP13, NLRP14, NLRP2, NLRP3, NLRP4, NLRP5, NLRP6, NLRP7, NLRP8, NLRP9, NMT1, NMT2, NOD2, NR1D2, P2RX4, P2RY12, PARK7, PGAP1, PIK3AP1,
PSMA6, PTGES, PTGS2, PTPN22, PYCARD, RELA, RNF135, SAMHD1, SBNO2, SELE, SEMA7A, SETD6, SHPK, SLC48A1, SPAAR, SPATA2, STK24, TIRAP, TKFC, TNFSF4, TNNC1, TRAF3, TREM2, TRIM5, TTF2,
UFL1, USP14, USP18, WNT5A, XCL1, XIAP, ZBP1, ZMPSTE24
